Organism: Macaca mulatta
Source: Gene Ontology annotations
Aspect: biological process
Evidence codes: IBA biological aspect of ancestor; IEA electronic annotation

Genes annotated directly (2):
- DFFA (DNA fragmentation factor subunit alpha): involved in, IBA; IEA
- DFFB (DNA fragmentation factor subunit beta): involved in, IEA

GO term: negative regulation of apoptotic DNA fragmentation
Any process that stops, prevents or reduces the frequency, rate or extent of apoptotic DNA fragmentation.
Identifier: GO:1902511
Synonyms: down regulation of apoptotic DNA fragmentation; down regulation of DNA catabolic process during apoptosis; down regulation of DNA catabolism during apoptosis; down regulation of DNA fragmentation involved in apoptotic nuclear change; down regulation of endonucleolytic DNA catabolic process involved in apoptosis; down-regulation of apoptotic DNA fragmentation
Parent terms: is a regulation of apoptotic DNA fragmentation; is a negative regulation of DNA catabolic process
Regulates: negatively regulates apoptotic DNA fragmentation
